WNT8B
Homo sapiens, Harmonizome dataset Pathway Commons Protein-Protein Interactions

wingless-type MMTV integration site family, member 8B. The WNT gene family consists of structurally related genes which encode secreted signaling proteins. These proteins have been implicated in oncogenesis and in several developmental processes, including regulation of cell fate and patterning during embryogenesis. This gene is a member of the WNT gene family. It encodes a protein which shows 95%, 86% and 71% amino acid identity to the mouse, zebrafish and Xenopus Wnt8B proteins, respectively. The expression patterns of the human and mouse genes appear identical and are restricted to the developing brain. The chromosomal location of this gene to 10q24 suggests it as a candidate gene for partial epilepsy. [provided by RefSeq, Jul 2008] (NCBI Entrez Gene Database, 7479)

Link: http://www.ncbi.nlm.nih.gov/gene/7479
Set type: interacting protein
Association: protein-protein associations from low-throughput or high-throughput protein-protein interaction data
Measurement: association by data aggregation

Genes (43):
- GNG2 (G protein subunit gamma 2)
- ARR3 (arrestin 3)
- ARRB1 (arrestin beta 1)
- DKK1 (dickkopf Wnt signaling pathway inhibitor 1)
- GNB2 (G protein subunit beta 2)
- SFRP2 (secreted frizzled related protein 2)
- KREMEN2 (kringle containing transmembrane protein 2)
- DVL3 (dishevelled segment polarity protein 3)
- CTNNB1 (catenin beta 1)
- GNG10 (G protein subunit gamma 10)
- DVL2 (dishevelled segment polarity protein 2)
- LRP6 (LDL receptor related protein 6)
- SFRP4 (secreted frizzled related protein 4)
- GNG12 (G protein subunit gamma 12)
- GNG5 (G protein subunit gamma 5)
- GNB3 (G protein subunit beta 3)
- GNB1 (G protein subunit beta 1)
- ARRB2 (arrestin beta 2)
- FRZB (frizzled related protein)
- GNG7 (G protein subunit gamma 7)
- CER1 (cerberus 1, DAN family BMP antagonist)
- DKK4 (dickkopf Wnt signaling pathway inhibitor 4)
- SFRP1 (secreted frizzled related protein 1)
- DACT1 (dishevelled binding antagonist of beta catenin 1)
- GNB4 (G protein subunit beta 4)
- SOST (sclerostin)
- CSNK1G2 (casein kinase 1 gamma 2)
- DVL1 (dishevelled segment polarity protein 1)
- GNG4 (G protein subunit gamma 4)
- PORCN (porcupine O-acyltransferase)
- KREMEN1 (kringle containing transmembrane protein 1)
- GNG8 (G protein subunit gamma 8)
- GNG3 (G protein subunit gamma 3)
- GNA11 (G protein subunit alpha 11)
- GNA14 (G protein subunit alpha 14)
- GNAQ (G protein subunit alpha q)
- DKK2 (dickkopf Wnt signaling pathway inhibitor 2)
- LRP5 (LDL receptor related protein 5)
- SFRP5 (secreted frizzled related protein 5)
- TMED5 (transmembrane p24 trafficking protein 5)
- SAG (S-antigen visual arrestin)
- GNA15 (G protein subunit alpha 15)
- GNG13 (G protein subunit gamma 13)
